# Tmem132b

Organism: Mus musculus
Source: miEAA, miRTarBase mature

microRNAs (10):
- mmu-miR-1894-5p
- mmu-miR-205-5p
- mmu-miR-335-3p
- mmu-miR-3473c
- mmu-miR-455-3p
- mmu-miR-466d-5p
- mmu-miR-466i-5p
- mmu-miR-466k
- mmu-miR-466l-5p
- mmu-miR-760-5p
